GO term: cellular detoxification of aldehyde
Species: Arabidopsis thaliana
Database: Gene Ontology annotations
Description: Any process carried out at the cellular level that reduces or removes the toxicity of an aldehyde. These may include transport of aldehydes away from sensitive areas and to compartments or complexes whose purpose is sequestration of the toxic substance.
Identifier: GO:0110095
Parent terms: is a cellular detoxification; part of cellular response to aldehyde
Child terms with annotated genes: formaldehyde catabolic process (10); cellular detoxification of methylglyoxal (13)
Aspect: biological process
Evidence codes: IBA biological aspect of ancestor; IDA direct assay; IEA electronic annotation

Genes annotated directly (2):
- ALDH10A8 (aldehyde dehydrogenase 10A8): involved in, IDA PMID:27725774; IBA; IEA
- ALDH10A9 (aldehyde dehydrogenase 10A9): involved in, IDA PMID:27725774; IBA; IEA

Further genes annotated to more specific terms (23):
ADH1, AT1G08110, AT1G22430, AT1G22440, AT1G32780, AT1G64710, AT1G67280, AT4G22110, AT5G06580, AT5G24760, AT5G42250, DJ1A, DJ1B, DJ1C, DJ1D, GLX1, GLX2-1, GLX2-4, GLX2-5, GLY2, GLYI4, HOT5, SFGH
